Organism: Xenopus tropicalis
Source: Gene Ontology annotations
Aspect: biological process
Evidence codes: IBA biological aspect of ancestor; IEA electronic annotation

Genes annotated directly (4):
- gatd1 (glutamine amidotransferase class 1 domain containing 1): involved in, IBA
- hagh (hydroxyacylglutathione hydrolase): acts upstream of or within, IEA
- haghl (hydroxyacylglutathione hydrolase like): acts upstream of or within, IEA
- pnkd (PNKD, MBL domain containing): acts upstream of or within, IEA

GO term: methylglyoxal catabolic process
The chemical reactions and pathways resulting in the breakdown of methylglyoxal, CH3-CO-CHO, the aldehyde of pyruvic acid.
Identifier: GO:0051596
Synonyms: methylglyoxal breakdown; methylglyoxal catabolism; methylglyoxal degradation
Parent terms: is a methylglyoxal metabolic process; is a ketone catabolic process; is a aldehyde catabolic process; is a cellular detoxification of methylglyoxal
